citrin deficiency
Homo sapiens, GenCC gene-disease validity submissions

Identifier: MONDO:0016602

Genes (1):
- SLC25A13 (solute carrier family 25 member 13): definitive (autosomal recessive, ClinGen) PMID:10369257 PMID:10642534; definitive (autosomal recessive, Natera)
